Phosphatidylinositol-4-phosphate 5-kinase, core
Homo sapiens, Enrichr library InterPro Domains 2019

Set type: genes whose proteins contain a domain or belong to a family
Resource: https://www.ebi.ac.uk/interpro/

Genes (9):
- PIKFYVE (phosphoinositide kinase, FYVE-type zinc finger containing)
- PIP4K2A (phosphatidylinositol-5-phosphate 4-kinase type 2 alpha)
- PIP4K2B (phosphatidylinositol-5-phosphate 4-kinase type 2 beta)
- PIP4K2C (phosphatidylinositol-5-phosphate 4-kinase type 2 gamma)
- PIP5K1A (phosphatidylinositol-4-phosphate 5-kinase type 1 alpha)
- PIP5K1B (phosphatidylinositol-4-phosphate 5-kinase type 1 beta)
- PIP5K1C (phosphatidylinositol-4-phosphate 5-kinase type 1 gamma)
- PIP5KL1 (phosphatidylinositol-4-phosphate 5-kinase like 1)
- PIPSL (PIP5K1A and PSMD4 like (pseudogene))
